Organism: Homo sapiens
Source: Harmonizome dataset GO Biological Process Annotations 2015
Set type: biological process

Genes (82):
- ACER2 (alkaline ceramidase 2)
- ACVRL1 (activin A receptor like type 1)
- ADAM15 (ADAM metallopeptidase domain 15)
- APOD (apolipoprotein D)
- ARHGAP6 (Rho GTPase activating protein 6)
- BCAS3 (BCAS3 microtubule associated cell migration factor)
- BCL2 (BCL2 apoptosis regulator)
- BCL6 (BCL6 transcription repressor)
- CASK (calcium/calmodulin dependent serine protein kinase)
- CCL21 (C-C motif chemokine ligand 21)
- CCL25 (C-C motif chemokine ligand 25)
- CCL28 (C-C motif chemokine ligand 28)
- CCR7 (C-C motif chemokine receptor 7)
- CD36 (CD36 molecule (CD36 blood group))
- CDH13 (cadherin 13)
- CDK6 (cyclin dependent kinase 6)
- CDKN2A (cyclin dependent kinase inhibitor 2A)
- CIB1 (calcium and integrin binding 1)
- COL16A1 (collagen type XVI alpha 1 chain)
- CRIPTO (cripto, EGF-CFC family member)
- CSF1 (colony stimulating factor 1)
- DAPK3 (death associated protein kinase 3)
- DDR1 (discoidin domain receptor tyrosine kinase 1)
- DLC1 (DLC1 Rho GTPase activating protein)
- DMTN (dematin actin binding protein)
- EFNA5 (ephrin A5)
- EMP2 (epithelial membrane protein 2)
- EPB41L5 (erythrocyte membrane protein band 4.1 like 5)
- EPHA1 (EPH receptor A1)
- EPHA3 (EPH receptor A3)
- GPM6B (glycoprotein M6B)
- GREM1 (gremlin 1, DAN family BMP antagonist)
- GSK3B (glycogen synthase kinase 3 beta)
- HOXA7 (homeobox A7)
- HRG (histidine rich glycoprotein)
- ILK (integrin linked kinase)
- ITGB1BP1 (integrin subunit beta 1 binding protein 1)
- KDR (kinase insert domain receptor)
- LIMS1 (LIM zinc finger domain containing 1)
- MACF1 (microtubule actin crosslinking factor 1)
- MINK1 (misshapen like kinase 1)
- MMP14 (matrix metallopeptidase 14)
- MYF5 (myogenic factor 5)
- MYOC (myocilin)
- NF1 (neurofibromin 1)
- NF2 (NF2, moesin-ezrin-radixin like (MERLIN) tumor suppressor)
- NINJ1 (ninjurin 1)
- ONECUT1 (one cut homeobox 1)
- ONECUT2 (one cut homeobox 2)
- PIK3CB (phosphatidylinositol-4,5-bisphosphate 3-kinase catalytic subunit beta)
- PIK3R1 (phosphoinositide-3-kinase regulatory subunit 1)
- PLAU (plasminogen activator, urokinase)
- PLEKHA2 (pleckstrin homology domain containing A2)
- PLET1 (placenta expressed transcript 1)
- PPM1F (protein phosphatase, Mg2+/Mn2+ dependent 1F)
- PRKCZ (protein kinase C zeta)
- PTEN (phosphatase and tensin homolog)
- PTK2 (protein tyrosine kinase 2)
- PTK2B (protein tyrosine kinase 2 beta)
- PTPRJ (protein tyrosine phosphatase receptor type J)
- RAC1 (Rac family small GTPase 1)
- RASA1 (RAS p21 protein activator 1)
- RCC2 (regulator of chromosome condensation 2)
- RHOD (ras homolog family member D)
- ROCK1 (Rho associated coiled-coil containing protein kinase 1)
- ROCK2 (Rho associated coiled-coil containing protein kinase 2)
- S100A10 (S100 calcium binding protein A10)
- SDC4 (syndecan 4)
- SEMA3E (semaphorin 3E)
- SERPINE1 (serpin family E member 1)
- SFRP1 (secreted frizzled related protein 1)
- SLC9A1 (solute carrier family 9 member A1)
- SMAD3 (SMAD family member 3)
- SRC (SRC proto-oncogene, non-receptor tyrosine kinase)
- TEK (TEK receptor tyrosine kinase)
- THBS1 (thrombospondin 1)
- TSC1 (TSC complex subunit 1)
- UTRN (utrophin)
- VEGFA (vascular endothelial growth factor A)
- VEGFC (vascular endothelial growth factor C)
- WDPCP (WD repeat containing planar cell polarity effector)
- WNT4 (Wnt family member 4)

Gene set: regulation of cell-matrix adhesion
Any process that modulates the frequency, rate or extent of attachment of a cell to the extracellular matrix. (Gene Ontology, GO_0001952)
Link: http://amigo.geneontology.org/amigo/term/GO:0001952
